# NITAZOXANIDE

Organism: Homo sapiens
Source: Probes & Drugs

Targets (68):
- ABCB11 (ATP binding cassette subfamily B member 11): biochemical pActivity 4.35
- ADORA1 (adenosine A1 receptor): biochemical pActivity 5.15
- ADORA2A (adenosine A2a receptor): biochemical pActivity 5.06
- ADORA3 (adenosine A3 receptor): biochemical pActivity 5.15
- ADRA1A (adrenoceptor alpha 1A): cellular pActivity 5.07
- ADRA2A (adrenoceptor alpha 2A): cellular pActivity 4.72
- ADRA2B (adrenoceptor alpha 2B): biochemical pActivity 5.1
- ADRB1 (adrenoceptor beta 1): biochemical pActivity 5.06
- ADRB2 (adrenoceptor beta 2): biochemical pActivity 5.11
- AGTR1 (angiotensin II receptor type 1): biochemical pActivity 5.25
- AKR1B1 (aldo-keto reductase family 1 member B): biochemical pActivity 5.08
- ALDH1A1 (aldehyde dehydrogenase 1 family member A1): biochemical pActivity 4.55
- ANO1 (anoctamin 1): cellular pActivity 6.37
- AVPR1A (arginine vasopressin receptor 1A): biochemical pActivity 4.77
- AVPR2 (arginine vasopressin receptor 2): biochemical pActivity 4.85
- BDKRB2 (bradykinin receptor B2): biochemical pActivity 5.31
- CCKAR (cholecystokinin A receptor): biochemical pActivity 5.18
- CCKBR (cholecystokinin B receptor): biochemical pActivity 5.0
- CHRM1 (cholinergic receptor muscarinic 1): cellular pActivity 5.36
- CHRM2 (cholinergic receptor muscarinic 2): cellular pActivity 5.85
- CHRM3 (cholinergic receptor muscarinic 3): biochemical pActivity 4.89
- CHRNA4 (cholinergic receptor nicotinic alpha 4 subunit): biochemical pActivity 5.06
- CYP3A4 (cytochrome P450 family 3 subfamily A member 4): biochemical pActivity 5.1
- DRD2 (dopamine receptor D2): biochemical pActivity 4.85
- DRD3 (dopamine receptor D3): biochemical pActivity 4.6
- EDNRA (endothelin receptor type A): biochemical pActivity 4.92
- FBXO3 (F-box protein 3): biochemical pActivity 4.85
- FFP: biochemical pActivity 4.3
- GHSR (growth hormone secretagogue receptor): biochemical pActivity 4.82
- HDAC6 (histone deacetylase 6): biochemical pActivity 6.0
- HRH3 (histamine receptor H3): biochemical pActivity 5.0
- HSD17B10 (hydroxysteroid 17-beta dehydrogenase 10): biochemical pActivity 4.9
- HTR2A (5-hydroxytryptamine receptor 2A): cellular pActivity 4.82
- HTR2B (5-hydroxytryptamine receptor 2B): cellular pActivity 4.77
- HTR2C (5-hydroxytryptamine receptor 2C): biochemical pActivity 6.35
- HTR3A (5-hydroxytryptamine receptor 3A): biochemical pActivity 5.51
- HTT (huntingtin): biochemical pActivity 4.6
- KMT2A (lysine methyltransferase 2A): biochemical pActivity 4.7
- LEF: biochemical pActivity 5.9
- LMNA (lamin A/C): biochemical pActivity 5.05
- LPQY: biochemical pActivity 4.07
- MAOA (monoamine oxidase A): biochemical pActivity 5.12
- MAPK1 (mitogen-activated protein kinase 1): biochemical pActivity 4.4
- MAPT (microtubule associated protein tau): biochemical pActivity 4.95
- MC3R (melanocortin 3 receptor): biochemical pActivity 4.85
- MEN1 (menin 1): biochemical pActivity 4.7
- MLNR (motilin receptor): biochemical pActivity 4.89
- NPC1 (NPC intracellular cholesterol transporter 1): biochemical pActivity 6.3
- NPSR1 (neuropeptide S receptor 1): biochemical pActivity 5.5
- NPY1R (neuropeptide Y receptor Y1): biochemical pActivity 4.77
- NR1I2 (nuclear receptor subfamily 1 group I member 2): biochemical pActivity 4.72
- OPRD1 (opioid receptor delta 1): biochemical pActivity 5.3
- PFOR: inhibitor; drug target
- PHKA2 (phosphorylase kinase regulatory subunit alpha 2): biochemical pActivity 4.9
- PKM (pyruvate kinase M1/2): biochemical pActivity 4.85
- PTGS1 (prostaglandin-endoperoxide synthase 1): biochemical pActivity 6.48
- RAB9A (RAB9A, member RAS oncogene family): biochemical pActivity 6.3
- REP: biochemical pActivity 5.01
- RORC (RAR related orphan receptor C): biochemical pActivity 4.7
- SLC29A1 (solute carrier family 29 member 1 (Augustine blood group)): biochemical pActivity 5.72
- SLC6A2 (solute carrier family 6 member 2): biochemical pActivity 5.29
- SLC6A3 (solute carrier family 6 member 3): biochemical pActivity 5.14
- SLC6A4 (solute carrier family 6 member 4): biochemical pActivity 5.2
- SMN1 (survival of motor neuron 1, telomeric): biochemical pActivity 4.9
- STAT3 (signal transducer and activator of transcription 3): cellular pActivity 5.0
- TBXA2R (thromboxane A2 receptor): biochemical pActivity 5.3
- TP53 (tumor protein p53): biochemical pActivity 5.0
- TSHR (thyroid stimulating hormone receptor): biochemical pActivity 5.3
